# Delayed ability to crawl

Organism: Homo sapiens
Source: Human Phenotype Ontology gene annotations

A failure to achieve the ability to crawl at an appropriate developmental stage. Normal infant motor development is marked by a series of postural milestones including learning to crawl on hands and knees between the ages of 6 and 10 months.

Genes with this phenotype in their diseases (15):
- DOT1L (DOT1 like histone lysine methyltransferase): Nil-Deshwar neurodevelopmental syndrome (OMIM:621265, 3/3)
- ITPR1 (inositol 1,4,5-trisphosphate receptor type 1): spinocerebellar ataxia type 29 (OMIM:117360, 2/2)
- MAN2B2 (mannosidase alpha class 2B member 2): Congenital disorder of glycosylation, type 1EE (OMIM:621140, 1/1)
- DNM1L (dynamin 1L): encephalopathy, lethal, due to defective mitochondrial peroxisomal fission 1 (OMIM:614388, 2/2)
- PGAP1 (post-GPI attachment to proteins inositol deacylase 1): intellectual disability, autosomal recessive 42 (OMIM:615802, 1/2)
- CELF2 (CUGBP Elav-like family member 2): developmental and epileptic encephalopathy 97 (OMIM:619561, 3/4)
- CTNNB1 (catenin beta 1): severe intellectual disability-progressive spastic diplegia syndrome (OMIM:615075, 1/4)
- ZRSR2 (zinc finger CCCH-type, RNA binding motif and serine/arginine rich 2): orofaciodigital syndrome 21 (OMIM:301132, 1/1)
- SON (SON DNA and RNA binding protein): ZTTK syndrome (OMIM:617140, 1/1)
- HIVEP2 (HIVEP zinc finger 2): intellectual developmental disorder, autosomal dominant 43 (OMIM:616977, 1/3)
- MRPS25 (mitochondrial ribosomal protein S25): combined oxidative phosphorylation deficiency 50 (OMIM:619025, 1/1)
- RBL2 (RB transcriptional corepressor like 2): Brunet-Wagner neurodevelopmental syndrome (OMIM:619690, 2/2)
- MDH2 (malate dehydrogenase 2): developmental and epileptic encephalopathy, 51 (OMIM:617339, 3/3)
- NAV3 (neuron navigator 3): neurodevelopmental disorder with poor or absent speech, dysmorphic facies, and behavioral abnormalities (OMIM:621182, 1/1)
- MED16 (mediator complex subunit 16): Guillouet-Gordon syndrome (OMIM:621220, 2/2)

Identifier: HP:0033128
Parent terms: is a Delayed gross motor development
